GO term: peroxisomal importomer complex
Species: Arabidopsis thaliana
Database: Gene Ontology annotations
Description: A protein complex responsible for transporting proteins into the peroxisomal matrix. An example of this complex is Pex14 found in S. cerevisae which has 9 core components and 12 transient interaction partners.
Identifier: GO:1990429
Synonyms: peroxisomal import pore; peroxisomal protein import machinery
Parent terms: is a transporter complex
Aspect: cellular component
Evidence codes: IBA biological aspect of ancestor

Genes annotated directly (2):
- PEX13 (peroxin 13): part of, IBA
- PEX14 (peroxin 14): part of, IBA
